Organism: Danio rerio
Source: FishEnrichr library GO Biological Process GeneRIF Predicted zscore
Set type: genes predicted for the term from their co-expression with genes already linked to it

Genes (68):
- abrab (actin binding Rho activating protein b)
- amh (anti-Mullerian hormone)
- arl6 (ARF like GTPase 6)
- atf6 (activating transcription factor 6)
- chrna6 (cholinergic receptor, nicotinic, alpha 6)
- crb1 (crumbs cell polarity complex component 1)
- csrp1a (cysteine and glycine rich protein 1a)
- dclk2a (doublecortin like kinase 2a)
- diaph2 (diaphanous related formin 2)
- draxina (dorsal inhibitory axon guidance protein a)
- egfra (epidermal growth factor receptor a (erythroblastic leukemia viral (v-erb-b) oncogene homolog, avian))
- elovl4b (ELOVL fatty acid elongase 4b)
- fbxo5 (F-box protein 5)
- fgfrl1b (fibroblast growth factor receptor like 1b)
- galr2b (galanin receptor 2b)
- gatd3l (glutamine amidotransferase class 1 domain containing 3, like)
- gmnn (geminin DNA replication inhibitor)
- gna13a (G protein subunit alpha 13a)
- hs3st3l (heparan sulfate (glucosamine) 3-O-sulfotransferase 3-like)
- igf3 (insulin-like growth factor 3)
- inab (internexin neuronal intermediate filament protein, alpha b)
- inhbab (inhibin subunit beta Ab)
- klf2a (KLF transcription factor 2a)
- ldb2a (LIM domain binding 2a)
- lef1 (lymphoid enhancer binding factor 1)
- lrp2a (low density lipoprotein receptor-related protein 2a)
- marchf8 (membrane-associated ring finger (C3HC4) 8)
- mespaa (mesoderm posterior aa)
- mtf1 (metal-regulatory transcription factor 1)
- mul2 (mitochondrial E3 ubiquitin protein ligase 2)
- musk (muscle, skeletal, receptor tyrosine kinase)
- myod1 (myogenic differentiation 1)
- nes (nestin)
- nkx2-5 (NK2 homeobox 5)
- nphs1 (NPHS1 adhesion molecule, nephrin)
- nr5a1a (nuclear receptor subfamily 5, group A, member 1a)
- opn1lw1 (opsin 1 (cone pigments), long-wave-sensitive, 1)
- opn4.1 (opsin 4.1)
- pax6b (paired box 6b)
- pcdh15a (protocadherin-related 15a)
- pde6c (phosphodiesterase 6C, cGMP-specific, cone, alpha prime)
- pdha1b (pyruvate dehydrogenase E1 subunit alpha 1b)
- pdlim5a (PDZ and LIM domain 5a)
- pomk (protein O-mannose kinase)
- rab23 (RAB23, member RAS oncogene family)
- rab6a (RAB6A, member RAS oncogene family)
- rbp3 (retinol binding protein 3)
- reep6 (receptor accessory protein 6)
- rho (rhodopsin)
- rhol (rhodopsin, like)
- robo4 (roundabout, axon guidance receptor, homolog 4 (Drosophila))
- scube1 (signal peptide, CUB domain, EGF-like 1)
- sim1a (SIM bHLH transcription factor 1a)
- six1b (SIX homeobox 1b)
- six7 (SIX homeobox 7)
- slc6a9 (solute carrier family 6 member 9)
- smad3a (SMAD family member 3a)
- smad7 (SMAD family member 7)
- spns2 (SPNS lysolipid transporter 2, sphingosine-1-phosphate)
- srgap2 (SLIT-ROBO Rho GTPase activating protein 2)
- tll1 (tolloid-like 1)
- tshz3b (teashirt zinc finger homeobox 3b)
- ubr3 (ubiquitin protein ligase E3 component n-recognin 3)
- unc119a1 (unc-119 lipid binding chaperone a1)
- vax2 (ventral anterior homeobox 2)
- vps39 (VPS39 subunit of HOPS complex)
- zdhhc16a (zDHHC palmitoyltransferase 16a)
- znf385c (zinc finger protein 385C)

Set: epithelial cilium movement (GO:0003351)
